increased rate of larval locomotory behavior
Drosophila melanogaster, FlyBase phenotype annotations (phenotypic class, or the anatomical structure affected)

Phenotype that is an increase in any kind of rate (e.g. speed, frequency) of larval locomotory behavior (GO:0008345). 'larval locomotory behavior' is defined as: 'Locomotory behavior in a larval (immature) organism.'.

Identifier: FBcv:0007537
Parent terms: is a abnormal larval locomotory behavior; is a increased rate of locomotory behavior
Aspect: phenotypic class

Genes whose perturbation gives this phenotype (1):
- brp (bruchpilot): brp<c04298> PMID:36469518
